GO term: nuclear lamina
Species: Dictyostelium discoideum
Database: Gene Ontology annotations
Description: The fibrous, electron-dense layer lying on the nucleoplasmic side of the inner membrane of a cell nucleus, composed of lamin filaments. The polypeptides of the lamina are thought to be concerned in the dissolution of the nuclear envelope and its re-formation during mitosis. The lamina is composed of lamin A and lamin C filaments cross-linked into an orthogonal lattice, which is attached via lamin B to the inner nuclear membrane through interactions with a lamin B receptor, an IFAP, in the membrane.
Identifier: GO:0005652
Parent terms: is a cellular anatomical structure; part of nuclear envelope; part of nuclear periphery
Child terms with annotated genes: lamin filament (1)
Aspect: cellular component
Evidence codes: IDA direct assay; IEA electronic annotation; ISS sequence or structural similarity

Genes annotated directly (2):
- DDB_G0293138 (hypothetical protein): part of, IDA PMID:26999214
- DDB_G0289429 (hypothetical protein): is active in, IDA PMID:30781468 | located in, ISS; IEA
